Disease: von Willebrand's factor (lab test)
Species: Homo sapiens
Database: DisGeNET, all sources
UMLS: C2239219
Class: Laboratory Procedure

Score 0.1 to 0.3 (55):
ABO C2 CYP21A2 DBN1 STX2 F7 F10 F12 F13A1 F13B FGFR4 GRK6 CFH CFHR2 LRP4 ORM1 RAB5C ST3GAL4 SLC34A1 VWF NELFE WHR1 GTF3C5 CKAP5 CLEC4M
TAB1 RGS14 TSPAN9 CFHR4 LMAN2 ADAMTS13 MCF2L CRB1 EPB41L4B PXK STAB2 EPB41L4A NSD1 PRR7 CFHR5 KIRREL3 UNC5A TC2N OR13C5 DAB2IP STKLD1 ASPM LY86-AS1 SCARA5 PRR7-AS1
KCNT2 ZBTB41 LINC02145 LRP4-AS1 C2-AS1
